17952126-Table1
Homo sapiens, Harmonizome dataset GeneSigDB Published Gene Signatures

Study: PMID:17952126
Link: http://genesigdb.org/genesigdb/signaturedetail.jsp?signatureId=17952126-Table1
Set type: PubMedID
Association: gene-PubMedID associations by PubMedID of publication reporting gene signature
Measurement: association by data aggregation

Genes (47):
ATF3, ATF4, ATG12, ATP2A2, BCL2, BCL2A1, BIRC5, CCL2, CCND1, DDIT3, DNAJB9, EDN1, EFCAB13, EIF2AK3, ENC1, FOS, GDF15, GEM, HERPUD1, HOXA1, HSP90AB1, HSPA6, HSPD1, HSPH1, ICAM1,
ICAM3, ID3, ITGA2, JUND, KITLG, MAP1LC3B, MMP1, MMP10, NFKBIA, PCDH7, PPP1R15A, RGS4, SERP1, SERPINH1, SKP2, STK17B, TGFB2, THBS1, TRIB3, WIPI1, XBP1, XIAP
